Disease: Thanatophoric Dysplasia
Species: Homo sapiens
Database: DisGeNET, all sources
UMLS: C0039743
Class: Congenital Abnormality

Score 0.3 or more (1):
FGFR3

Score 0.1 to 0.3 (1):
- HSPG2 (heparan sulfate proteoglycan 2)

Score below 0.1, mostly text-mined (10):
BCL2 ACHE FGF2 HRAS NPR2 PTH RAF1 STAT1 PTRH1 TLX1NB
